RELT family (REL)
Homo sapiens, HGNC gene groups

References: PMID:16389068.

Identifier: HGNC group 1406

Members (3):
- RELL1 (RELT like 1)
- RELT (RELT TNF receptor)
- RELL2 (RELT like 2)
